# lateral cortical nodes absent from cell

Organism: Schizosaccharomyces pombe
Source: PomBase single-locus phenotype annotations

A cell phenotype observed in the vegetative growth phase of the life cycle in which the cell does not contain any detectable Skb1-containing lateral cortical nodes.

Genes whose perturbation gives this phenotype (2):
- slf1 (protein Slf1): slf1delta (deletion, microscopy) PMID:25009287
- skb1 (protein arginine N-methyltransferase Skb1): skb1-slf1C (fusion_or_chimera, Not assayed or wild type, microscopy) PMID:25009287; skb1delta (deletion, microscopy) PMID:25009287

Identifier: FYPO:0003711
Synonyms: absent lateral cortical nodes; lateral cortical nodes absent from cell during vegetative growth; Skb1-containing cortical nodes absent from cell
Parent terms: is a abnormal subcellular component during vegetative growth; is a altered level of macromolecular complex during vegetative growth
